Organism: Danio rerio
Source: Gene Ontology annotations
Aspect: molecular function
Evidence codes: IEA electronic annotation

Genes annotated directly (1):
- suclg2: enables, IEA

GO term: succinate-CoA ligase (GDP-forming) activity
Catalysis of the reaction: GTP + succinate + CoA = GDP + succinyl-CoA + phosphate.
Identifier: GO:0004776
Parent terms: is a succinate-CoA ligase activity
